RNA polymerase I core factor complex
Arabidopsis thaliana, Gene Ontology annotations

A RNA polymerase I-specific transcription factor complex that is required for the transcription of rDNA by RNA polymerase I. In yeast the complex consists of Rrn6p, Rrn7p, and Rrn11p.

Identifier: GO:0070860
Parent terms: is a RNA polymerase I transcription regulator complex
Aspect: cellular component
Evidence codes: IBA biological aspect of ancestor; IEA electronic annotation

Genes annotated directly (2):
- MEE12 (maternal effect embryo arrest 12): part of, IEA; IBA
- AT1G42615 (TATA box-binding protein associated factor RNA polymerase I subunit B): part of, IEA
